Set: SMALL INTESTINE
Species: Homo sapiens
Database: Enrichr library TISSUES Curated 2025
Set type: genes or proteins expressed in a tissue or cell type
Resource: https://tissues.jensenlab.org/Search

Genes (505):
HMGB1, KANSL3, MAGEA4, GNE, ARMC7, FKBPL, EEF1A2, GRID1, NEMF, MCRIP1, L3MBTL2, OTUD5, MICOS10-NBL1, SLC71A1, REG3A, ZUP1, GALR1, ALDH18A1, TPK1, GAA, AHI1, STARD5, BCS1L, PRPF40B, CD300LF,
TMEM139, MUC3B, MEP1B, PIGR, EMC3, FLVCR1, RNF20, BANK1, CCM2L, MARCHF1, RECQL5, PDCD7, NRF1, ELAVL1, STXBP6, CLCA1, TET3, WBP1L, HDAC8, ARL14, PM20D1, ZNF507, CHN1, ACTR6, CYP4F2,
GPATCH2L, HMCN2, UVSSA, NLGN1, PALM2AKAP2, FSTL4, TTC3, PSMB10, TM4SF20, PODNL1, WDR83OS, FBXL19, CCDC22, ASS1, TEFM, ADH6, A1CF, ASB7, THOC7, CSGALNACT2, INSC, IER2, RSRC2, TM2D3, KIF24,
MS4A10, KIAA1191, CIDEB, HELQ, DHDH, TCEANC, TMCO4, POU2F3, EMB, BAIAP2, ZNF655, CDC42EP4, SLC17A4, PLIN4, PDSS1, AKR1B10, VIRMA, SGIP1, ILF3, TACR2, HCK, CYBRD1, ANG, RIMBP2, SEMA4D,
MEP1A, POT1, ARHGAP9, KRT20, NR1I3, NOP16, SLC47A2, ITLN1, PQBP1, FAM13A, CHD8, ADAP1, KATNBL1, NAALADL1, RNF32, XRN1, ZCCHC8, DLX2, NUFIP1, NAA50, P4HTM, REXO1, STX3, ETFDH, TRIP10,
ADCK5, FHIP1B, STN1, ATP2B1, ABCA9, SLC13A1, ZNF552, AASDH, HSD3B2, HHLA2, MAMDC2, CD58, SLC28A2, LRP12, PAG1, RESF1, MYO9B, GRSF1, MEST, CEACAM20, SPG7, MYL6, MDP1, TRAPPC5, GPX3,
CTSC, FAH, PPP4R3A, EFHC2, SLC39A3, TTC38, MLLT6, PIF1, PCDHGA5, COQ8A, HPSE, RBP5, TFF3, TMPRSS15, FGL2, CDHR3, MTG2, NOB1, DOK3, SLC39A9, SLC10A2, ABCC10, GFM1, CBR4, MYO1A,
MED4, APOBEC1, ARMCX4, DMBT1, SHQ1, PHF5A, ADGRF1, SCN5A, SLC19A1, TMIGD1, MUC17, HTR3B, SUSD2, SS18L1, HTR3A, CASC3, GEMIN6, ERBB3, CLU, METTL25, RETNLB, DST, CDCA7, MOCS2, ITLN2,
NUP160, ATP2C2, CLINT1, TRPM6, TIPE2, GUCA2A, RRP1B, ETF1, PITPNM1, CDC23, GPR107, HIBCH, CD79B, RRP7A, SART1, PUDP, DHX37, KERA, B3GNT6, CHCHD5, CCSAP, KLC4, ATG16L1, TDP2, ANGPT1,
RALGPS1, FAM111A, IFI27L1, SRRM5, USH1C, CASP4, RNF186, MRPL11, MFSD1, UPK3B, CHMP4C, ERLIN2, CACNB3, PCNP, GRHPR, CHPF, ARL6IP1, RAB11FIP1, ST6GALNAC6, ZSCAN9, NRIP2, PTGER3, ADTRP, WDFY3, RNF166,
FOLH1, NAGS, TMX1, LPXN, MPZ, TAC1, ZNF483, THEMIS, NKAP, RPL15, UBXN11, NUDT13, CPPED1, LSG1, CACNB2, MMAB, ADH1B, CHST15, ZNF641, CNRIP1, EDC4, MS4A12, KIAA1549, SLC30A5, ZNF644,
RIMS1, FKTN, OSBPL5, CENPU, SLC29A1, PNPLA6, TAF2, PEX26, MICALL2, DCAF10, GOLIM4, KAZALD1, SLC51A, CNN1, FABP6, PIM3, MRM1, NELL2, ZNF573, AQP10, PGGHG, NSUN3, FMNL3, ISOC2, SLC2A3,
TXNDC15, PLA2G2A, ANKRD9, YTHDF1, APOB, PIKFYVE, SNTA1, ZDHHC7, SLC25A40, MBLAC2, RNF121, DHRS11, VPS35, ACSL5, ETV7, PLS1, ABCE1, LPP, ENDOV, CCDC43, TADA2B, EIF4E, GDPD3, NDRG2, SERPINB1,
JCHAIN, CAB39, SLITRK6, HTR4, CERS6, NKAIN3, PLA2G4F, GATD1, ZNF248, WDR33, BOD1L1, NABP1, BMP4, BRAT1, TENT4B, NUP37, SLC26A6, ZCCHC7, CAMKMT, NRG1, CDK5RAP1, LILRB5, GREM1, MREG, STARD3,
SBF2, CCNB1IP1, FAM3C, BTNL9, TMEM183A, TFB2M, ABT1, ZNF579, HACD3, SPAG16, SLC5A4, OAS1, UGT3A1, TCTN1, GON4L, CLIC5, NSUN4, KRTAP13-3, TERF2IP, DNASE1, NKX2-3, PARP12, GIMAP6, SLC34A2, CTSZ,
METAP2, CYP4F12, ATP5F1A, ASIC5, DIO3, MTTP, NAA35, SLC44A4, ZNF816, FDX2, MFN1, PPP1R37, MTERF4, MRPS7, DDX51, CLIC6, ELMO3, SMR3B, PLOD3, EFNA3, CUX1, FUZ, PDE9A, STT3A, TMEM143,
SETD2, MAIP1, SUGP2, TMEM260, PKNOX2, TBC1D2B, GGT5, SMARCD2, CREB3L3, SLC2A5, ST7L, IFIT1, DNMT3B, PMP22, LARP1B, SPCS3, HNRNPC, BORA, YRDC, KLHL15, PAQR7, FILIP1, THUMPD2, OCEL1, TMEM107,
MOGAT2, HMGN3, PEX11A, COLGALT2, HAUS6, DNA2, CES2, AKR1E2, ARB2A, ZDHHC2, HLX, XDH, POU2AF1, SLC38A6, CCL11, DUSP3, KCNJ13, EXOC3L1, ZNF33B, POF1B, TRAPPC13, ACTR8, HKDC1, RBKS, MGAM,
PICK1, DHX35, ACD, NIPSNAP2, IAH1, ARHGEF10, PPP1R11, ADAMDEC1, CMPK1, TMEM205, SLC66A1, CHCHD1, MAFF, ZFR, IGFLR1, HOOK3, SOX10, DHRSX, SMARCC2, OVCA2, GGNBP2, SLC28A1, VSIG10, COG4, CDX1,
TMEM161A, DENND1C, URM1, RHEBL1, PID1, MAGI3, CENPN, PLBD1, EPRS1, P3H1, SERPINB6, ZNF564, BATF2, CIAO3, PTGDR, MTMR11, RPP21, HPS3, RASSF6, RERGL, VPS16, SERPINB5, IL17RE, TGFB1, ZNF513,
ADAT2, CD79A, TUBA1C, SLC9A8, PIGO
